Organism: Homo sapiens
Source: Enrichr library Rummagene transcription factors
Set type: gene sets mined from supplementary tables of open-access papers
Resource: https://rummagene.com/

Genes (11):
- MAFB (MAF bZIP transcription factor B)
- BCL6 (BCL6 transcription repressor)
- RARG (retinoic acid receptor gamma)
- PRDM1 (PR/SET domain 1)
- ID1 (inhibitor of DNA binding 1)
- FOSB (FosB proto-oncogene, AP-1 transcription factor subunit)
- ZBTB18 (zinc finger and BTB domain containing 18)
- HOXA11 (homeobox A11)
- EGR1 (early growth response 1)
- FOS (Fos proto-oncogene, AP-1 transcription factor subunit)
- PPARD (peroxisome proliferator activated receptor delta)

Gene list: PMC2810662-gb-2009-10-11-r121-S6.XLSX-Sheet2-HNF4G HNF4G
Study: PMC2810662
